18614019-TableS4d
Homo sapiens, Harmonizome dataset GeneSigDB Published Gene Signatures

Study: PMID:18614019
Link: http://genesigdb.org/genesigdb/signaturedetail.jsp?signatureId=18614019-TableS4d
Set type: PubMedID
Association: gene-PubMedID associations by PubMedID of publication reporting gene signature
Measurement: association by data aggregation

Genes (721):
THY1, CA6, ACBD7, LIN7A, ERGIC2, PCNX2, RAB3B, ZNF451, CGNL1, COX8C, RIPK3, SLC68A1, FOXK1, GPBP1L1, LONP2, LST1, PTS, SEPTIN12, CIMIP4, TRAM1L1, BCORL1, ACER1, PHACTR3, ECM2, ERG,
MEF2D, TRBV19, RIPPLY3, ADGRL3, STK35, MYO1E, PLS1, SAPCD1, C2CD2L, IKZF3, ACSS1, PEDS1, TAC4, QPCT, ALCAM, GTF2A1L, DCBLD1, EPC1, EHHADH, MREG, ANXA10, DMKN, CD34, AKR1C3, DPPA2,
CYB561D2, MYO1G, CHRM3, ACKR2, TNNI1, KCNK4, DRC1, SLC51A, DAP, GALE, SPINK2, PRAMEF8, A2M, SPZ1, HMGN3, PGM2L1, DCC, NPC1L1, STOX1, FXYD5, CD52, ABCB9, IGFBP7, EPAS1, TMED3,
CAPN3, CTXN3, RASGEF1B, LARP6, MSRA, SSUH2, ZNF217, DGKK, PLAC8, CRTAC1, SPESP1, ADAMTS1, MAGEL2, ST3GAL1, PHF11, SGPL1, CLCA3P, PTGS1, BRINP1, SLC11A1, TPO, RASAL3, AGBL3, DDHD1, HOXB2,
DISC1, CEACAM19, HOXD13, CRNKL1, LMX1A, PTPRE, UPB1, PGM5, SMPDL3B, PCDH9, CTSC, EVI5L, KRTAP5-4, H2BC13, CASP8, DAZL, LIPH, MLF1, CPB2, SLC6A12, DNAJB9, VAV1, RAD51AP2, ALDH1A2, CPNE4,
VPREB3, LY6K, ZCWPW1, DUSP28, AMZ1, SALL4, THSD1, CD96, UBE2DNL, RCSD1, PGLYRP1, TRH, ZCCHC17, SOX17, TBC1D12, TMEM231, DYNC1I1, THBS2, CSRNP2, SNAI1, KRT23, B3GALT5, SLC32A1, CHST7, COL2A1,
EVX1, ZCCHC12, CCL25, SLC23A3, FCGR2B, ROBO1, FAM107B, LHX6, ALDH1A3, ATPSCKMT, ARRDC5, TGS1, CHGA, KAZALD1, TREM2, CHRNA7, NKAIN4, TCHH, EAF2, DNAH2, SLIT2, TMPRSS12, DEMA1, CCNO, SRGN,
PNP, GALNT12, DPP4, ATP6V1C2, IFNG, DENND1C, MYOM3, CACNA1S, SPTY2D1, SLC7A8, MYL4, KRT79, MGLL, HOPX, ASB12, PDGFRL, SLC19A3, NAGS, REXO1, GABRA1, EPM2A, KRTAP5-1, CCDC89, EDN2, CD79B,
PLIN5, CLEC10A, GPD1, MTCL3, COX7A1, RND1, PGCKA1, TEX19, RBMY1A1, IL33R, BCL2L15, TMSB15A, TMEM158, WNT6, GULOP, PCLO, TMEM252, RAX, FEM1B, P4HA2, FRAT1, SETD6, CRYL1, LOC100505767, GABARAPL2,
SYCE1, UPK3B, DST, CALCOCO2, MICU2, EXOC3L1, UAP1, PAX1, NPM2, COPG1, KIAA0408, INPP4B, STOM, GCHFR, MYO1F, DOCK9, CMSS1, CCDC150, TNFRSF17, NELFA, FBXL15, FBP1, DAPK2, ARHGEF26, KRT71,
ABCC3, TNNT2, TSPAN17, MYO5B, BDNF, TMEM41B, LRPAP1, MYH2, CEBPA, UNC93A, SLC4A5, SCML2, HAL, RDH5, IFT70B, LAMA3, TUBB3, FAM229B, SSH2, CEP57L1, CCND2, RARRES1, BAIAP2, SLC25A14, CCNL2,
GRIFIN, MICU1, ACKR5, EIF1AX, TPPP3, KCNN2, DIO3, USP17L5, DDR2, H2BC27P, RHBDL3, RIC3, CRLF2, WDR27, ADH7, THNSL2, E2F3, ACSBG1, SEMA7A, PMAIP1, FAM186B, CSTA, RARG, CRYAA, DLL1,
USP36, INSC, AGRP, MZB1, APOL6, LONRF3, CYP2S1, EMILIN2, FXYD4, RGCC, CYBB, AFP, OAS1, NINJ2, ZNF428, DUOXA2, ARG2, ABHD3, THEM4, CRIP3, TBL1XR1, AP1S2, EFHB, MUC3A, CPNE5,
ROPN1L, NPTX2, ALOX5AP, KIAA1549L, SELENOP, SMPD3, PEMT, RXRG, FBXO34, EFCAB10, CNTNAP2, PECAM1, CH25H, SDR39U1, MEOX2, SDC2, CFAP45, ASPRV1, SPIC, MFAP4, PLCD1, M1AP, HLA-E, RFXAP, SPHK1,
NPHP4, CCL3, CAPN6, TRABD2B, ACTL7B, UBE3D, CIRBP, ULK4, EBP, C11orf16, DENND4C, PTPRO, CYP11A1, AKR1B10, HLA-DOA, FOXO6, COCH, IL6R, TGM3, PYY, CGA, CFH, TENT5C, FBXO2, LTB,
SDK1, STK31, GUCA1A, PADI6, C1R, TREML4, CIMIP1, ERO1B, ANTXR1, STMN3, SERPINB1, REN, GRM5, SLC4A9, TSPAN18, ARHGDIB, NAALAD2, ZNF296, H2BC14, FBLL1, SKOR1, DLEU2, RELN, FGF1, SCG3,
TGFBI, MUC4, RASSF9, BTBD17, BST1, TBX21, COL5A1, CASP4, ELAVL3, MORN5, TUSC1, GSTA1, DKK1, PRSS12, NUB1, NMB, SLC25A31, KRT75, NCKAP1L, GTSF1, COL22A1, GPR160, TCP11L2, PCOLCE2, FAM151A,
PIF1, CARD11, VSTM5, WFDC2, ROBO4, ZHX3, CSRNP3, H2BP2, ZFAND2A, PLA2G4E, GAST, H2BC17, OLFM3, OS9, MACROD2, CFAP52, NMNAT3, YIPF2, IL34, ZNF560, STING1, CST7, RIGI, TESC, SLC6A8,
PCDH8, CITED1, MYBPC3, CYSRT1, SFI1, SLC67A1, SH3KBP1, SPATA22, ACY3, POPDC3, RBP1, PDLIM3, C10orf53, SCAMP1, HP, MSLN, CALB1, FAM181B, CITED4, SQOR, CTSH, PLET1, ERCC4, SUCLA2, HLA-DQB1,
MMD2, MSX1, H4C9, HSPA1A, PREX2, GLRX2, DGAT2, BICC1, HSPB3, ASGR2, FOXA2, PSD4, COL26A1, NPL, PLEKHG4, SLC1A1, GPX2, ATP12A, NXNL2, EVA1A, IGFBP6, C1orf116, PDCD1, CALCA, NETO2,
APCDD1, RAB11FIP1, SMC1B, S100A14, CRCT1, TRAF5, C3, PLEKHB2, DPF3, COL5A3, SPACA9, CSRNP1, CLIP4, CCDC126, LHPP, TMEM119, TFCP2, GSTA5, SOCS1, DLGAP1, CRYM, VAX2, FBLN1, ELAPOR1, MCM9,
LRRN4, RBMX, PADI4, SIMC1, SFTPD, FBXO15, SUSD3, ADCY2, LGALS4, LEF1, ENPP1, NPY, ITPR2, RIMBP2, CHPT1, SLC22A25, GPHA2, CSF2RB, ATF2, SLCO1B3, EXOC3L2, RYR3, GLCE, TMEM175, NUDT12,
PRXL2A, MBLAC2, KRTAP4-9, KRTAP6-1, CMBL, FICD, RNF213, RIMKLB, NSG2, NDRG1, FHIT, GATA1, GTF2B, CCSER1, MYO1A, DDIT4L, PRKCH, RYBP, LOC728392, CFAP161, ANO2, OR10A5, ALOXE3, PLB1, MARCHF1,
RASSF4, CYP7B1, LIMCH1, COL16A1, FBLN2, NGFR, APOBEC2, TSPAN1, INO80, BCL2L14, PAIP2B, AQP3, CLP1, H1-2, PLLP, HPCAL4, POLE4, ATP13A4, KSR1, ZNF516, SPNS3, IGHM, TMX4, HDC, S100A6,
ZMAT1, PIGL, PLK3, FCGBP, MYLK2, EEF1D, DNAH12, HKDC1, LGALS9, LPAR1, TLE6, SLC6A13, CIDEA, PTPN13, MSX2, FCGRT, CCPG1, LDAF1, LRRC17, GSDMA, AASS, IPMK, AKAP13, HLA-A, TMC5,
SARDH, IL1R2, C2CD4B, H2BC26, HSPA1B, ALOX15, SYCP1, FBP2, ANKRD33B, UCMA, CBLN1, MGST2, NLRP4, MXD4, FGG, MARVELD1, SLC30A2, SDHAF3, MYL11, GPAT3, NAT8B, ECHDC3, H2BC4, ZPBP2, KCTD12,
RXRA, FCGR2A, TMEM191C, ACKR3, TRMT9B, ABRA, AXIN2, DUSP10, TTC39C, STRIP2, KREMEN1, GSTA3, H2BW2, SORD, BRME1, ZBBX, LMOD3, IRX2, INTU, SLC38A5, TNS1, ROBO3, ZC3HAV1, VAT1L, NCOA1,
APOM, CAB39, ARL4D, CLU, MARCHF3, DNAJB4, MYH4, EIF2S2, COL13A1, SLC26A2, CX3CL1, TACR3, RGN, TRAK2, GRIA3, RAPGEF5, TSEN2, GLUL, UHRF2, GLRX, PLAC1, TFR2, LRRN2, DPYSL4, LGALS7,
S100A13, FAM3B, ADIPOQ, ID3, TESMIN, PLA2G7, RSPH14, AMOT, USP17L2, EFR3B, FGF19, FAM20A, ANKRD22, HIVEP3, QPCTL, TMEM63C, NFAM1, ZNF106, MEIS2, MYO18B, MTARC2
